microRNA set: Cyp2a3
Species: Rattus norvegicus
Database: miEAA, miRTarBase mature

microRNAs (2):
- rno-miR-126a-5p
- rno-miR-126a-3p
